# common variable immunodeficiency 5

Organism: Homo sapiens
Source: Alliance of Genome Resources disease annotations
Evidence codes: IAGP association of genotype and phenotype

A common variable immunodeficiency that has material basis in homozygous mutation in the CD20 gene (MS4A1) on chromosome 11q13.

Associated genes (1):
- MS4A1 (membrane spanning 4-domains A1): implicated, IAGP

Identifier: DOID:0081148
Synonyms: antibody deficiency due to CD20 defect; CVID5; MS4A1-RELATED CONDITION
Parent terms: is a autosomal recessive disease; is a common variable immunodeficiency
